# Joubert syndrome 15

Organism: Homo sapiens
Source: GenCC gene-disease validity submissions

Genes (1):
- CEP41 (centrosomal protein 41): strong (autosomal recessive, Labcorp Genetics (formerly Invitae)) PMID:22246503; definitive (autosomal recessive, G2P) PMID:22246503

Identifier: MONDO:0013763
